type 1 diabetes mellitus 10
Homo sapiens, GenCC gene-disease validity submissions

Identifier: MONDO:0011168

Genes (1):
- IL2RA (interleukin 2 receptor subunit alpha): strong (autosomal recessive, Genomics England PanelApp)
